# positive regulation of superoxide dismutase activity

Organism: Homo sapiens
Source: miEAA, miRPathDB GO Biological process mature

microRNAs (1):
hsa-miR-203a-3p
